# G protein-coupled peptide receptor activity

Organism: Xenopus laevis
Source: Gene Ontology annotations
Aspect: molecular function
Evidence codes: IEA electronic annotation

Combining with a peptide and transmitting the signal across the membrane by activating an associated G-protein; promotes the exchange of GDP for GTP on the alpha subunit of a heterotrimeric G-protein complex.

Genes annotated directly: enables, IEA (4):
brs3.L, brs3.S, gcgr.L, grpr.L

Further genes annotated to more specific terms (95):
agtr1.L, agtr1.S, agtr2.L, aplnr.L, aplnr.S, avpr1a.L, avpr1a.S, avpr1b.S, avpr2.L, avpr2.S, bdkrb2.L, bdkrb2.S, calcr.L, calcr.S, calcrl.L, cckar.L, cckar.S, cckbr.S, ednra.L, ednra.S, ednrb.L, ednrb.S, ednrb2.L, ednrb2.S, f2r.L,
f2r.S, f2rl1.L, f2rl1.S, f2rl2.L, f2rl2.S, f2rl3.L, galr1.L, galr1.S, gper1.S, gpr139.S, gpr83.2.L, gpr83.2.S, gpr83.L, hcrtr2.L, hcrtr2.S, mc1r.S, mc2r.L, mc3r.L, mc3r.S, mc4r.L, mc4r.S, mc5r.L, mc5r.S, nmur1.L, nmur1.S,
nmur2.L, nmur2.S, npbwr1.L, npffr1.S, npffr2.L, npffr2.S, npsr1.L, npy2r.L, npy2r.S, npy4r.L, npy4r.S, npy5r.L, npy5r.S, ntsr1.S, oprl1.L, oprl1.S, oprm1.L, oprm1.S, oxtr.L, oxtr.S, prlhr.L, prokr1.L, prokr1.S, qrfpr.L, qrfpr.S,
sstr1.L, sstr1.S, sstr2.L, sstr2.S, sstr3.L, sstr3.S, sstr4.L, sstr4.S, sstr5.L, sstr5.S, tacr1.L, tacr1.S, tacr3.L, tacr3.S, uts2r.L, uts2r.S, uts2rl.L, uts2rl.S, XB982628.S, XB996286.L

Identifier: GO:0008528
Synonyms: G protein coupled peptide receptor activity; G-protein coupled peptide receptor activity; peptide receptor activity, G protein coupled; peptide receptor activity, G-protein coupled
Parent terms: is a peptide receptor activity; is a G protein-coupled receptor activity
Child terms with annotated genes: angiotensin receptor activity (4); urotensin II receptor activity (4); nociceptin receptor activity (2); proteinase-activated receptor activity (7); bradykinin receptor activity (2); endothelin receptor activity (6); glucagon receptor activity (1); melanocortin receptor activity (10); oxytocin receptor activity (2); vasopressin receptor activity (8); neuropeptide receptor activity (46); gastrin receptor activity (3); orexin receptor activity (2); apelin receptor activity (2); calcitonin family receptor activity (3)
